Phenotype: torus longitudinalis
Species: Danio rerio
Database: ZFIN single-gene phenotypes, by affected structure or process
Description: Multi-tissue structure that is a paired longitudinal eminence of granular cells that develops from the alar plate and is attached to the tegmentum in the medial tectal ventricle. The torus longitudinalis only occurs in ray finned fishes.
Identifier: ZFA:0000449
Synonyms: longitudinal torus; tori longitudinalis
Parent terms: is a anatomical entity; is a multi-tissue structure; part of midbrain
Aspect: zebrafish anatomy

Genes whose perturbation gives this phenotype (1):
- reln (reelin): (granule cell absent) reln<nub23/nub23> (AB) ZDB-PUB-190724-9
